Top 389 positive hits from genome-wide CRISPR screen for SARS-CoV-2 for 33 deg C from Schneider et al.
Homo sapiens, Enrichr library COVID-19 Related Gene Sets 2021

Set type: gene sets from coronavirus studies: infection signatures, host interactors and screen hits
Resource: https://maayanlab.cloud/covid19/

Genes (377):
AASDHPPT, ABCC4, ACAT2, ACE2, ACO2, ACTR5, AKR7A2, ALG6, ALG8, AMPH, ANKH, APC, APOL1, APOL2, ARF1, ARID3A, ARL1, ASB16, B3GALT6, B3GAT3, B4GALT7, BCL2L13, BLTP1, BMPR1A, BRAT1,
BRK1, BRPF1, BTAF1, C1D, CANT1, CARD10, CCAR1, CCT8L2, CCZ1, CCZ1B, CD68, CDIPT, CDX2, CENPO, CEP44, CFAP20, CFAP74, CHEK2, CHTF8, CIMAP1B, CLDN5, CLEC16A, CLTCL1, CMPK1, CNOT10,
COASY, COG2, COG3, COG4, COG5, COG7, COG8, COPE, CREBBP, CRKL, CRYBB3, CSK, CSNK2B, CTCF, CTDNEP1, CTDSPL2, CTSL, CYB5R4, CYP2D6, DARS2, DBH, DCPS, DDX1, DDX6, DEFB128,
DEFB132, DGCR8, DHPS, DHX29, DHX36, DICER1, DNAJC25, DNLZ, DOHH, DOLK, DOLPP1, DPH3, DPH5, DPH6, DROSHA, DTYMK, DUS3L, EGLN1, EIF4A1, EIF4E2, EIF5A, ELF3, ENY2, EP300, EWSR1,
EXOC1, EXOC2, EXOC4, EXT1, EXT2, EXTL3, FAM204A, FAM20B, FDXR, FIG4, FIP1L1, FNTB, FTO, FZR1, GAB4, GANAB, GAPDH, GATC, GDI2, GIGYF2, GIPC1, GLCE, GMPPB, GNG5, GP1BB,
GPAA1, GPC3, GPHRA, GPHRB, GSC2, GTF2A2, GTF3C4, GTF3C5, GTF3C6, HEMK2, HIRA, HMG20A, HMGCS1, HNF1B, HNF4A, HORMAD2, HS2ST1, HSCB, HTRA2, ICE2, IFIT1B, IFNA5, ILK, IMPA2, ITGA8,
JAGN1, JTB, KHSRP, KIAA1671, KLF16, KLF5, KLHDC2, KLHL22, KLHL7, LCMT1, LDHA, LDLR, LHFPL7, LIMK2, LRRC74B, LUC7L2, LYSET, LZTR1, MAN1A1, MAP2K7, MAP3K1, MAT2A, MBOAT7, MBTPS1, MBTPS2,
MED10, MED12, MED13, MED15, MED16, MED21, MED23, MED24, MED28, MEI1, MEOX1, MFSD12, MGAT1, MIPEP, MKRN2, MMGT1, MOGS, MON2, MSTO1, MTCH2, MTF1, MTG1, MVD, MVK, MYH7,
NAA38, NAGPA, NDST1, NEFH, NEK1, NEO1, NFKBIZ, NKTR, NME6, NPC1, NPC2, NR2C2AP, NRBP1, NRIP1, NSMCE1, NSMCE2, OAT, OPCML, OR2L5, OR2L8, OR51A7, OR6Y1, OSM, OSTC, PAPOLA,
PARS2, PCBP2, PCDH11Y, PDAP1, PDS5A, PDS5B, PEX12, PGAP2, PGD, PGM3, PIGC, PIGP, PIGQ, PIKFYVE, PITPNC1, PLA2G6, PLD5, PLEKHD1, PMVK, POLE3, POLE4, PPA2, PPP2CA, PPP2R1A, PPP2R2A,
PRSS50, PTAR1, PYROXD1, QRSL1, RAB10, RAB2A, RAB6A, RAD9B, RBM5, RGP1, RHNO1, RIC1, RMI1, RNASEH2B, RNF126, RNF215, RNH1, RPE, RPP21, RPS16, RPUSD4, RTCB, SAFB, SAR1A, SCAP,
SCO2, SETDB1, SIGLEC1, SIPA1L3, SLC25A1, SLC30A1, SLC33A1, SLC35B2, SLC39A9, SLC7A6, SMAD4, SMARCB1, SMC6, SMG9, SNAP29, SNRNP40, SOD2, SORCS2, SPATA2L, SPPL3, SQLE, SREBF2, SRRD, SRSF5, SSB,
STIP1, STK24, SUPT20H, SUPT7L, SURF4, SYTL3, TAB1, TADA1, TADA2B, TAF1B, TAF5L, TAF6L, TAGAP, TAMM41, TELO2, TGFBR1, TGIF1, THAP7, THOC5, TM9SF3, TMED10, TMED2, TMEM106B, TMEM41B, TMPRSS6,
TOB2, TOE1, TOM1, TPI1, TRIM28, TRIML1, TRMT5, TRMT6, TRMT61A, TSEN15, TSLIG1, TSSK2, TTC14, TTC4, TXN2, UBA2, UBE3D, UBXN7, UCHL5, UFM1, UFSP2, UGDH, UGP2, UHRF1, UNC50,
USO1, USP18, VAC14, VEZT, VHL, VMP1, VPS11, VPS26A, VPS33B, VPS39, VRK1, WDR18, WDR73, WDR81, WDR91, WHR1, XKR5, XPO5, XYLT2, YBEY, YRDC, ZBTB7A, ZFAND6, ZFAT, ZFX,
ZNF592, ZW10
